# Inflammatory bowel disease

Organism: Homo sapiens
Source: miEAA, MNDR precursor

microRNAs (546):
hsa-mir-497, hsa-mir-24-1, hsa-mir-17, hsa-mir-1233-1, hsa-mir-19b-2, hsa-let-7e, hsa-mir-192, hsa-mir-335, hsa-mir-340, hsa-mir-519a-1, hsa-mir-1827, hsa-mir-193a, hsa-mir-376a-2, hsa-mir-132, hsa-mir-28, hsa-mir-378c, hsa-mir-345, hsa-mir-874, hsa-mir-637, hsa-mir-433, hsa-mir-125a, hsa-mir-211, hsa-mir-650, hsa-mir-760, hsa-mir-432,
hsa-mir-20a, hsa-mir-548a-3, hsa-mir-1302-5, hsa-mir-185, hsa-mir-16-2, hsa-mir-34b, hsa-mir-485, hsa-mir-935, hsa-mir-516a-1, hsa-mir-1258, hsa-mir-181b-1, hsa-mir-424, hsa-mir-492, hsa-mir-1285-2, hsa-mir-181a-1, hsa-mir-601, hsa-mir-99a, hsa-mir-1227, hsa-mir-187, hsa-mir-139, hsa-mir-346, hsa-mir-591, hsa-mir-1183, hsa-mir-509-1, hsa-mir-1260a,
hsa-mir-922, hsa-mir-378f, hsa-mir-378g, hsa-mir-544b, hsa-mir-215, hsa-mir-200c, hsa-mir-425, hsa-mir-509-3, hsa-mir-708, hsa-mir-622, hsa-mir-641, hsa-mir-605, hsa-mir-510, hsa-mir-744, hsa-mir-1275, hsa-mir-199a-2, hsa-mir-326, hsa-mir-1302-8, hsa-mir-150, hsa-mir-149, hsa-mir-766, hsa-mir-1287, hsa-mir-520f, hsa-mir-92a-2, hsa-mir-3130-1,
hsa-mir-593, hsa-mir-1179, hsa-mir-3179-2, hsa-mir-95, hsa-mir-520b, hsa-mir-367, hsa-mir-320d-1, hsa-mir-103b-1, hsa-mir-452, hsa-mir-518a-2, hsa-let-7a-3, hsa-mir-137, hsa-mir-324, hsa-mir-493, hsa-mir-337, hsa-mir-1297, hsa-mir-374b, hsa-mir-1302-1, hsa-mir-548b, hsa-mir-671, hsa-mir-1293, hsa-mir-505, hsa-mir-1322, hsa-mir-134, hsa-mir-136,
hsa-mir-515-1, hsa-mir-140, hsa-mir-451a, hsa-mir-320b-1, hsa-mir-183, hsa-mir-342, hsa-mir-34c, hsa-mir-181c, hsa-mir-873, hsa-mir-483, hsa-mir-421, hsa-mir-610, hsa-mir-519d, hsa-mir-513a-2, hsa-mir-550a-1, hsa-mir-208a, hsa-mir-31, hsa-mir-133a-2, hsa-mir-188, hsa-mir-142, hsa-mir-296, hsa-mir-199b, hsa-mir-545, hsa-mir-503, hsa-mir-18b,
hsa-mir-371a, hsa-mir-133a-1, hsa-mir-551a, hsa-mir-507, hsa-mir-519c, hsa-mir-325, hsa-mir-1303, hsa-mir-320c-2, hsa-mir-523, hsa-mir-450b, hsa-mir-1266, hsa-mir-374a, hsa-mir-184, hsa-mir-19a, hsa-mir-548a-1, hsa-mir-377, hsa-mir-451b, hsa-mir-100, hsa-mir-506, hsa-mir-512-2, hsa-mir-1180, hsa-mir-495, hsa-mir-196b, hsa-mir-1290, hsa-mir-103a-2,
hsa-mir-135a-2, hsa-mir-107, hsa-mir-106b, hsa-mir-4257, hsa-mir-516a-2, hsa-mir-223, hsa-mir-1233-2, hsa-mir-194-2, hsa-mir-654, hsa-mir-514a-2, hsa-mir-9-1, hsa-mir-221, hsa-mir-92a-1, hsa-mir-375, hsa-mir-198, hsa-mir-542, hsa-mir-153-1, hsa-mir-499a, hsa-mir-26a-1, hsa-mir-302d, hsa-mir-105-1, hsa-mir-10a, hsa-mir-124-2, hsa-mir-758, hsa-mir-181b-2,
hsa-mir-328, hsa-mir-621, hsa-mir-128-2, hsa-mir-200a, hsa-mir-522, hsa-let-7d, hsa-mir-567, hsa-mir-561, hsa-mir-711, hsa-mir-518c, hsa-mir-301a, hsa-mir-208b, hsa-mir-633, hsa-mir-197, hsa-mir-148a, hsa-mir-1302-7, hsa-mir-596, hsa-mir-331, hsa-mir-204, hsa-mir-502, hsa-mir-577, hsa-mir-1915, hsa-mir-329-2, hsa-mir-595, hsa-mir-455,
hsa-let-7c, hsa-mir-323b, hsa-mir-574, hsa-mir-3196, hsa-mir-15b, hsa-mir-513b, hsa-mir-378d-1, hsa-mir-663a, hsa-mir-514a-1, hsa-mir-370, hsa-mir-33b, hsa-mir-564, hsa-mir-182, hsa-mir-632, hsa-mir-9-3, hsa-mir-151b, hsa-mir-9-2, hsa-mir-199a-1, hsa-mir-196a-2, hsa-mir-411, hsa-mir-195, hsa-mir-526a-2, hsa-mir-92b, hsa-mir-548d-2, hsa-mir-329-1,
hsa-mir-26a-2, hsa-let-7g, hsa-mir-1-2, hsa-mir-1271, hsa-mir-624, hsa-mir-602, hsa-mir-106a, hsa-mir-663b, hsa-mir-23b, hsa-mir-941-1, hsa-mir-378a, hsa-let-7f-2, hsa-mir-3179-3, hsa-mir-520g, hsa-mir-1273c, hsa-mir-1469, hsa-mir-589, hsa-mir-409, hsa-mir-617, hsa-mir-154, hsa-mir-1286, hsa-mir-642a, hsa-mir-153-2, hsa-mir-642b, hsa-mir-29b-1,
hsa-mir-128-1, hsa-mir-32, hsa-mir-320d-2, hsa-mir-1323, hsa-mir-147a, hsa-mir-4306, hsa-mir-10b, hsa-mir-141, hsa-mir-202, hsa-mir-138-2, hsa-mir-600, hsa-mir-590, hsa-mir-212, hsa-mir-516b-1, hsa-mir-526a-1, hsa-mir-3186, hsa-mir-1207, hsa-mir-3151, hsa-mir-619, hsa-mir-30e, hsa-mir-668, hsa-mir-372, hsa-mir-34a, hsa-mir-1909, hsa-mir-30c-1,
hsa-mir-1229, hsa-mir-612, hsa-mir-942, hsa-mir-18a, hsa-mir-369, hsa-mir-513c, hsa-mir-532, hsa-mir-378b, hsa-mir-658, hsa-mir-657, hsa-mir-648, hsa-mir-376a-1, hsa-mir-361, hsa-mir-518f, hsa-mir-297, hsa-mir-2861, hsa-mir-216a, hsa-mir-1181, hsa-mir-1245a, hsa-mir-520h, hsa-mir-636, hsa-mir-1236, hsa-mir-499b, hsa-let-7f-1, hsa-mir-378h,
hsa-mir-381, hsa-mir-511, hsa-mir-583, hsa-mir-122, hsa-mir-508, hsa-mir-1249, hsa-mir-767, hsa-mir-526b, hsa-mir-302a, hsa-mir-718, hsa-mir-1302-2, hsa-mir-571, hsa-mir-196a-1, hsa-mir-7-1, hsa-mir-518b, hsa-mir-2355, hsa-mir-572, hsa-mir-429, hsa-mir-1302-4, hsa-mir-124-1, hsa-mir-489, hsa-mir-218-2, hsa-mir-584, hsa-mir-379, hsa-mir-539,
hsa-mir-378i, hsa-mir-200b, hsa-mir-513a-1, hsa-mir-1296, hsa-mir-103b-2, hsa-mir-524, hsa-mir-302b, hsa-mir-520d, hsa-mir-338, hsa-mir-518a-1, hsa-mir-449c, hsa-mir-130b, hsa-mir-151a, hsa-mir-611, hsa-mir-500a, hsa-mir-521-1, hsa-mir-627, hsa-mir-7-3, hsa-mir-21, hsa-mir-1231, hsa-mir-135a-1, hsa-mir-191, hsa-mir-190b, hsa-mir-490, hsa-mir-138-1,
hsa-mir-552, hsa-mir-1302-6, hsa-mir-206, hsa-mir-519b, hsa-mir-27a, hsa-mir-378d-2, hsa-mir-1-1, hsa-mir-3179-1, hsa-mir-30b, hsa-mir-454, hsa-mir-450a-2, hsa-mir-570, hsa-mir-422a, hsa-mir-25, hsa-mir-501, hsa-let-7a-1, hsa-mir-130a, hsa-mir-320b-2, hsa-mir-362, hsa-mir-300, hsa-mir-487a, hsa-mir-217, hsa-mir-765, hsa-mir-548d-1, hsa-mir-431,
hsa-mir-603, hsa-mir-30c-2, hsa-mir-1299, hsa-mir-33a, hsa-mir-125b-2, hsa-mir-1224, hsa-mir-628, hsa-mir-222, hsa-mir-885, hsa-mir-1256, hsa-mir-29a, hsa-mir-320a, hsa-mir-521-2, hsa-mir-449b, hsa-mir-363, hsa-mir-625, hsa-let-7i, hsa-mir-105-2, hsa-mir-365a, hsa-mir-7-2, hsa-mir-302f, hsa-mir-616, hsa-mir-214, hsa-mir-302c, hsa-mir-1245b,
hsa-mir-659, hsa-mir-365b, hsa-mir-1301, hsa-mir-548a-2, hsa-mir-640, hsa-mir-1246, hsa-mir-487b, hsa-mir-378e, hsa-let-7b, hsa-mir-298, hsa-mir-382, hsa-mir-146b, hsa-mir-520a, hsa-mir-938, hsa-mir-548c, hsa-mir-1228, hsa-mir-373, hsa-mir-630, hsa-mir-646, hsa-mir-527, hsa-mir-30d, hsa-mir-3940, hsa-mir-135b, hsa-mir-218-1, hsa-mir-615,
hsa-mir-330, hsa-mir-23a, hsa-mir-181d, hsa-mir-933, hsa-mir-638, hsa-mir-652, hsa-mir-30a, hsa-mir-126, hsa-mir-148b, hsa-mir-635, hsa-mir-675, hsa-mir-299, hsa-mir-155, hsa-mir-101-2, hsa-mir-101-1, hsa-mir-29c, hsa-mir-598, hsa-mir-582, hsa-mir-194-1, hsa-mir-519e, hsa-mir-488, hsa-mir-320e, hsa-mir-662, hsa-mir-1305, hsa-mir-22,
hsa-mir-557, hsa-mir-449a, hsa-mir-129-2, hsa-mir-383, hsa-mir-484, hsa-mir-3130-2, hsa-mir-769, hsa-mir-205, hsa-mir-129-1, hsa-mir-152, hsa-mir-147b, hsa-mir-124-3, hsa-mir-24-2, hsa-mir-519a-2, hsa-mir-550b-1, hsa-mir-15a, hsa-mir-514a-3, hsa-mir-323a, hsa-mir-1247, hsa-mir-190a, hsa-mir-26b, hsa-mir-376c, hsa-mir-647, hsa-mir-143, hsa-mir-186,
hsa-mir-16-1, hsa-mir-550b-2, hsa-mir-144, hsa-mir-2110, hsa-mir-301b, hsa-mir-384, hsa-mir-193b, hsa-mir-1202, hsa-let-7a-2, hsa-mir-96, hsa-mir-423, hsa-mir-525, hsa-mir-3148, hsa-mir-550a-2, hsa-mir-93, hsa-mir-410, hsa-mir-1285-1, hsa-mir-181a-2, hsa-mir-608, hsa-mir-512-1, hsa-mir-498, hsa-mir-941-4, hsa-mir-575, hsa-mir-569, hsa-mir-98,
hsa-mir-210, hsa-mir-592, hsa-mir-145, hsa-mir-941-3, hsa-mir-491, hsa-mir-320c-1, hsa-mir-127, hsa-mir-216b, hsa-mir-517c, hsa-mir-599, hsa-mir-29b-2, hsa-mir-99b, hsa-mir-520e, hsa-mir-550a-3, hsa-mir-517a, hsa-mir-1234, hsa-mir-655, hsa-mir-518e, hsa-mir-515-2, hsa-mir-103a-1, hsa-mir-3163, hsa-mir-20b, hsa-mir-661, hsa-mir-146a, hsa-mir-448,
hsa-mir-302e, hsa-mir-629, hsa-mir-504, hsa-mir-125b-1, hsa-mir-509-2, hsa-mir-520c, hsa-mir-544a, hsa-mir-27b, hsa-mir-224, hsa-mir-614, hsa-mir-339, hsa-mir-450a-1, hsa-mir-1302-3, hsa-mir-660, hsa-mir-500b, hsa-mir-1471, hsa-mir-944, hsa-mir-494, hsa-mir-19b-1, hsa-mir-516b-2, hsa-mir-376b
